tnfrsf10b
Homo sapiens, Harmonizome dataset GeneRIF Biological Term Annotations

tumor necrosis factor receptor superfamily, member 10b. The protein encoded by this gene is a member of the TNF-receptor superfamily, and contains an intracellular death domain. This receptor can be activated by tumor necrosis factor-related apoptosis inducing ligand (TNFSF10/TRAIL/APO-2L), and transduces an apoptosis signal. Studies with FADD-deficient mice suggested that FADD, a death domain containing adaptor protein, is required for the apoptosis mediated by this protein. Two transcript variants encoding different isoforms and one non-coding transcript have been found for this gene. [provided by RefSeq, Mar 2009] (NCBI Entrez Gene Database, 8795)

Set type: biological term
Association: gene-biological term associations from literature-supported statements describing functions of genes
Measurement: association by literature curation

Genes (3):
- FAS (Fas cell surface death receptor)
- PMAIP1 (phorbol-12-myristate-13-acetate-induced protein 1)
- TNFRSF10B (TNF receptor superfamily member 10b)
